# Glioma SF-268 BTO:0003772 SF268 NCI60

Organism: Homo sapiens
Source: Enrichr library ProteomicsDB 2020
Set type: proteins with high abundance in a cell line or tissue by mass spectrometry
Resource: https://www.proteomicsdb.org/

Genes (178):
ABI2, ADAMTS1, ADAT1, AHDC1, ALKBH8, AMOTL2, ANAPC13, ANAPC16, ANKRD39, APBB1, ARCN1, ARHGAP29, ARHGAP39, ARPC1A, BAD, BARD1, BCL9L, BCOR, BIRC2, BUD13, C1orf198, CALD1, CAMK1, CASZ1, CBL,
CCDC85C, CDC42EP3, CDH13, CDKN2C, CENATAC, CENPU, CEP78, CFL2, CLIC4, CLSPN, CNN2, CNN3, CNRIP1, COL12A1, COL1A1, COL4A1, COL5A1, COL5A2, CORO1C, CPA4, CRIM1, CRK, CSPP1, CTIF, CUL5,
CYTH3, DCUN1D5, DDAH1, DDX10, DIAPH3, DNAJB4, DNAJC6, E2F3, EEF1B2, EIF4A1, EIF4G2, EML1, EPC1, EPG5, EVI5, FAM50A, FBXO11, FBXO9, FCER1G, FHL2, FILIP1L, FOXJ2, FSTL1, GTF2IRD1, HCFC2,
HNRNPA1, HYOU1, IFRD1, ITFG2, ITGB8, JUN, KBTBD2, KCTD9, KDM6A, LARP6, LATS1, LBH, LIMA1, LIN54, LMTK2, LOX, LOXL2, LYST, MAGED1, MANSC1, MARCKS, MATN2, MEA1, MED7, MPRIP,
MSRB3, MYL6, MYO5A, NCAPH2, NFIX, OTUD5, PANK2, PARVA, PDE1C, PEA15, PHF12, PHF21A, PHLDB1, PLS3, PLXNA2, PMM1, PNPLA2, POLI, PPP1R35, PTPN14, RAPH1, RBBP7, RBM3, REST, RGL2,
RIC8A, RILPL1, RNF41, RNF7, RNH1, SENP6, SERPINE1, SH2D4A, SH3RF1, SHMT1, SIK2, SKA1, SKP2, SLFN11, SMAD3, SMURF2, SNX14, SPA17, SPIRE1, SQSTM1, SREBF2, STK33, STMN1, STXBP6, SYDE1,
TAGLN2, TBCD, TBX3, TCEAL1, TEAD1, THY1, TMEM123, TMSB10, TMSB4X, TNRC18, TNRC6C, TP53, TP53BP2, TPCN1, TRERF1, TRIM44, TRIO, TRIP6, TRMT61A, TTC21B, TUFT1, TWSG1, WASH6P, WDR47, YAP1,
YPEL5, ZBTB2, ZFYVE21
